# ZNF138 (zinc finger protein 138)

Organism: Homo sapiens
Source: ChEA3 tissue library, prostate
Content: genes co-expressed with the factor in samples of this tissue

Co-expressed genes (300):
ZNF92, ZNF107, CNOT7, THAP5, GTPBP10, DLD, RAD17, PHTF2, MTFR1, POT1, GTF2A1, KIAA1586, BBS10, CEP70, MBLAC2, AGGF1, CENPU, FIGNL1, CFAP97, HLTF, ELMOD2, RMI1, PMPCB, SNX4, LRRC58,
DCP2, MIER3, NDUFA5, CCDC126, ZBTB33, RHOT1, MFN1, RCN2, CBX3, GTF2H2C, MRS2, GPAM, UBE3C, MAK16, AP1AR, PDHX, TRUB1, ZDHHC20, CAAP1, IFT56, DHFR, CENPQ, GTF2E1, FAM114A2, TRMT10C,
SCML2, CSAG1, CAPRIN1, RPAP3, UBE2V2, STXBP5L, XPO7, CCDC112, IFT74, HAUS6, DHX36, ORC5, CCNE2, C6orf120, ZNF146, RNF6, PBK, DLAT, RABL3, ZNF887P, FRG1JP, NAP1L1, HBS1L, ERI2, ZNF595,
DTWD2, HSF2, MICU2, DCLRE1A, SEPTIN3, TSNAX, COPS3, SMIM30, PRKAA1, NIPSNAP2, PPAT, GDI2, DCK, ZNF770, CNOT6, CCDC117, CACYBP, FRG1BP, FAM8A1, SP4, EXOC5, DBF4, ZNF287, CARNMT1, DCTN6,
EID1, MRPL3, TRMT10A, PIGW, PACSIN1, GRSF1, THNSL1, ZBTB6, GMPS, JADE3, GSR, SAXO6, MRPS35, SDHAF3, SMU1, YWHAG, UBE2T, MAGEA6, AGK, TRIM23, ZNF678, IPO8, LMNB1, GFM2, SLC27A2,
SUZ12, FRG1GP, ZNF148, SSBP1, LARP4, GGCT, PSMC2, PIK3R4, TYW1, CUL5, ARPP19, PRMT9, RPL22L1, SET, EIF2A, MMUT, ETFA, C5orf15, TMEM135, CCNG1, ACAT1, SLC39A8, CDK14, HNRNPA1P16, ABHD10,
EIF4B, PARPBP, PRKACB, DCUN1D1, YEATS4, FANCF, C1QBP, FBXO28, UHMK1, XPOT, CDC23, SSX2IP, HSPD1, DSCC1, NLGN1, TCAIM, ARHGAP19, FAM199X, ZNF260, CENPH, HMMR, TOPBP1, NVL, ZFP1, AC004381.6,
OPA1, SUCLG2, NUP133, ATP6V1A, FBXO45, CCSAP, MAGEA3, HNRNPK, CPSF2, IPO7, SLC25A13, CCDC47, FYTTD1, PMS2, NACA, PTGES3, MOB4, ARHGEF26, SMIM13, DHX29, DDX21, FRG1DP, NLN, NECAP1, UMPS,
PTGFR, PURB, CS, TCP1, AFG3L2, HDAC2, MME, EIF1AX, MAGEA1, SUV39H2, PRELID3B, NUP205, PPP3CA, SCML1, POLR2B, RMND5A, RPL26, PMS2P1, PCYOX1L, ISCA1P1, ISCA1, PUS3, TBL1XR1, UBE4A, RC3H2,
RFC3, KDM1B, RANBP6, LNX2, SCOC, TMEM106C, FXR1, STRBP, SERBP1, TIGD2, HMGN1, LYPD8, ASNSD1, ZNF420, GTF3C6, PODXL2, HOOK1, CCT6A, HTR2C, MRPS33, ZBED8, KBTBD7, RUVBL1, RP11-467L19.11, RP11-598P20.3,
MATR3, MTX3, ELAPOR2, ACAP2, TIPRL, PTER, MIS12, PUS7, DCAF6, RIOX2, TBCA, HNRNPF, UBXN2B, AIFM1, PDK3, CAPZA2, APPL1, ETFRF1, ZWILCH, ZNF607, FAM218A, ZNF232, VPS37A, ZDHHC23, PIK3CB,
AHCTF1, MTCH2, FMC1-LUC7L2, AP3M2, RAB19, BAG4, CLPX, E2F3, GLE1, SELENOI, BLTP3B, BRCA2, DHX9, NEK4, API5, TFRC, CD164, THUMPD3, PRRC1, ZNF682, MAGEA2B, ATF1, USP13, CCT8, MCCC1
